# long QT syndrome 8

Organism: Saccharomyces cerevisiae S288C
Source: Alliance of Genome Resources disease annotations
Evidence codes: IEA electronic annotation

A long QT syndrome characterized by a prolonged QT interval and polymorphic ventricular tachycardia (torsades de pointes) that has material basis in heterozygous mutation in the CACNA1C gene on chromosome 12p13.33.

Associated genes (1):
- CCH1 (calcium channel protein CCH1): implicated via orthology, IEA based on CACNA1C (Hsa)

Identifier: DOID:0110649
Synonyms: LQT8
Parent terms: is a autosomal dominant disease; is a long QT syndrome
